GO term: mitochondrial outer membrane translocase complex assembly
Species: Gallus gallus
Database: Gene Ontology annotations
Description: The aggregation, arrangement and bonding together of a set of components to form a mitochondrial outer membrane translocase complex.
Identifier: GO:0070096
Synonyms: mitochondrion outer membrane translocase complex assembly; TOM complex assembly
Parent terms: is a protein-containing complex assembly; part of outer mitochondrial membrane organization
Aspect: biological process
Evidence codes: IBA biological aspect of ancestor

Genes annotated directly (1):
- MTX3 (metaxin 3): involved in, IBA
